# GO0043043 peptide biosynthetic process

Organism: Mus musculus
Source: miEAA, miRWalk GO mature

microRNAs (7):
mmu-miR-19b-3p mmu-miR-9-5p mmu-miR-17-5p mmu-miR-149-5p mmu-let-7b-5p mmu-miR-136-5p mmu-miR-340-5p
